Transcription factor: Ascl1 (achaete-scute family bHLH transcription factor 1) (part 3 of 3)
Species: Mus musculus
Database: TFLink, small- and large-scale evidence

Targets, continued:
Pten, Pter, Ptgds, Ptger3, Ptges, Ptges2, Ptges3, Ptges3l, Ptgir, Ptgr1, Ptgr2, Ptgr3, Ptgs2, Pth2r, Ptk2, Ptk2b, Ptk7, Ptma, Ptms, Ptn, Ptov1, Ptp4a1, Ptp4a3, Ptpa, Ptpn1,
Ptpn12, Ptpn13, Ptpn18, Ptpn21, Ptpn22, Ptpn23, Ptpn3, Ptpn4, Ptpn5, Ptpn6, Ptpn7, Ptpn9, Ptprd, Ptpre, Ptprf, Ptprg, Ptprj, Ptprk, Ptprm, Ptpro, Ptprr, Ptprs, Ptpru, Ptrh2, Pts,
Pttg1ip, Pum2, Pum3, Purg, Pus10, Pus3, Pus7, Pus7l, Pusl1, Pvalb, Pvr, Pwp1, Pwwp2a, Pwwp3a, Pwwp3b, Pxdn, Pxk, Pxmp2, Pxmp4, Pxn, Pxylp1, Pycr1, Pycr2, Pygm, Pygo2,
Pyroxd1, Pyroxd2, Qdpr, Qki, Qpctl, Qrich1, Qrsl1, Qser1, Qsox2, Qtgal, Qtman, R3hcc1, R3hcc1l, R3hdm1, R3hdm2, R3hdm4, R3hdml, Rab10, Rab11a, Rab11fip1, Rab11fip2, Rab11fip3, Rab11fip4, Rab11fip5, Rab13,
Rab14, Rab15, Rab17, Rab18, Rab1a, Rab22a, Rab23, Rab25, Rab26, Rab27a, Rab27b, Rab2b, Rab30, Rab32, Rab33a, Rab34, Rab35, Rab36, Rab38, Rab39a, Rab3a, Rab3b, Rab3c, Rab3d, Rab3gap2,
Rab3il1, Rab3ip, Rab40b, Rab40c, Rab44, Rab4a, Rab4b, Rab5a, Rab5b, Rab5c, Rab5if, Rab6a, Rab7, Rab7b, Rab8a, Rab8b, Rabac1, Rabep1, Rabep2, Rabgap1, Rabgap1l, Rabggtb, Rabif, Rabl2, Rac1,
Rac3, Racgap1, Rack1, Rad17, Rad21, Rad23a, Rad23b, Rad50, Rad51, Rad51ap1, Rad51ap2, Rad51b, Rad51c, Rad51d, Rad52, Rad54l, Rad9a, Rad9b, Radil, Radx, Raet1e, Raf1, Rag1, Rai1, Rala,
Ralb, Ralbp1, Ralgapa1, Ralgapa2, Ralgapb, Ralgds, Ralgps1, Ralgps2, Raly, Ramac, Ramacl, Ramp2, Ramp3, Ranbp1, Ranbp10, Ranbp17, Ranbp2, Ranbp3, Ranbp3l, Ranbp6, Rangap1, Rangrf, Rap1a, Rap1b, Rap1gap,
Rap1gap2, Rap2a, Rapgef1, Rapgef2, Rapgef3, Rapgef4, Rapgef6, Rapgefl1, Rapsn, Rara, Rarb, Rars1, Rasa1, Rasa2, Rasal1, Rasal2, Rasal3, Rasd1, Rasd2, Rasef, Rasgef1a, Rasgef1b, Rasgrp2, Rasgrp3, Rasl10b,
Rasl11a, Rasl11b, Rasl12, Rassf1, Rassf2, Rassf3, Rassf4, Rassf7, Raver1, Raver2, Rb1cc1, Rbak, Rbbp4, Rbbp5, Rbbp6, Rbbp7, Rbbp8, Rbbp9, Rbfox1, Rbfox2, Rbfox3, Rbis, Rbl1, Rbl2, Rbm10,
Rbm12, Rbm14, Rbm15, Rbm15b, Rbm17, Rbm19, Rbm20, Rbm22, Rbm24, Rbm25, Rbm27, Rbm34, Rbm38, Rbm39, Rbm4, Rbm42, Rbm45, Rbm48, Rbm4b, Rbm5, Rbm6, Rbm7, Rbms1, Rbms3, Rbmx2,
Rbp4, Rbpj, Rbpjl, Rbpms, Rbsn, Rbx1, Rc3h1, Rc3h2, Rcan1, Rcan2, Rcan3, Rcbtb1, Rcc1, Rcc1l, Rcc2, Rccd1, Rce1, Rchy1, Rcl1, Rcn1, Rcn2, Rcor2, Rd3, Rdh10, Rdh11,
Rdh13, Rdh14, Rdh5, Rdx, Rec114, Rec8, Reck, Recql, Recql4, Recql5, Reep2, Reep4, Reep5, Reep6, Relch, Rell2, Reln, Relt, Renbp, Rep15, Repin1, Reps1, Reps2, Rer1, Rere,
Resf1, Resp18, Retreg2, Retreg3, Retsat, Rev1, Rev3l, Rex1bd, Rexo1, Rfc1, Rfc3, Rfc4, Rfc5, Rffl, Rfk, Rflna, Rflnb, Rft1, Rfwd3, Rfx2, Rfx3, Rfx4, Rfx5, Rfx7, Rfx8,
Rfxank, Rfxap, Rgcc, Rgl1, Rgl2, Rgma, Rgmb, Rgr, Rgs11, Rgs12, Rgs13, Rgs2, Rgs20, Rgs22, Rgs3, Rgs6, Rgs7, Rgs8, Rgs9, Rgs9bp, Rhbdd1, Rhbdd3, Rhbdf2, Rhbdl1, Rhbdl2,
Rhbdl3, Rhcg, Rhd, Rheb, Rhno1, Rhoa, Rhob, Rhobtb1, Rhobtb2, Rhobtb3, Rhoc, Rhof, Rhog, Rhoj, Rhoq, Rhot1, Rhot2, Rhou, Rhpn2, Ribc1, Ric8a, Ric8b, Rictor, Rif1, Rigi,
Riiad1, Rilp, Rimbp2, Rimkla, Rimklb, Rims4, Rin1, Rin2, Rin3, Ring1, Rint1, Riok2, Riok3, Ripk1, Ripk2, Ripor1, Ripor2, Ripply1, Rit1, Rit2, Rita1, Rlf, Rlim, Rln1, Rmc1,
Rmdn1, Rmdn3, Rmi1, Rmi2, Rmnd1, Rmnd5b, Rmp64, Rnaseh1, Rnaseh2a, Rnaseh2b, Rnaseh2c, Rnasek, Rnasel, Rnd2, Rnd3, Rnf10, Rnf103, Rnf11, Rnf112, Rnf114, Rnf115, Rnf121, Rnf122, Rnf123, Rnf126,
Rnf128, Rnf13, Rnf130, Rnf135, Rnf138, Rnf139, Rnf14, Rnf141, Rnf144b, Rnf146, Rnf149, Rnf150, Rnf157, Rnf166, Rnf167, Rnf169, Rnf170, Rnf185, Rnf187, Rnf19a, Rnf19b, Rnf2, Rnf20, Rnf207, Rnf214,
Rnf216, Rnf220, Rnf222, Rnf227, Rnf25, Rnf26, Rnf31, Rnf32, Rnf34, Rnf38, Rnf39, Rnf40, Rnf43, Rnf44, Rnf6, Rnf7, Rnf8, Rnft1, Rnft2, Rngtt, Rnh1, Rnls, Rnmt, Rnpc3, Rnpep,
Rnpepl1, Rnps1, Ro60, Robo2, Robo3, Rock1, Rock2, Rogdi, Romo1, Ropn1l, Ror1, Rora, Rorb, Rorc, Rp2, Rpa1, Rpa3, Rpain, Rpap2, Rpe, Rpf1, Rpf2, Rpgr, Rpgrip1, Rpgrip1l,
Rph3a, Rph3al, Rpia, Rpl10a, Rpl11, Rpl12, Rpl13a, Rpl15, Rpl17, Rpl19, Rpl22, Rpl22l1, Rpl23, Rpl23a, Rpl27, Rpl27a, Rpl28, Rpl3, Rpl30, Rpl31, Rpl32, Rpl35, Rpl35a, Rpl36, Rpl36a,
Rpl37, Rpl38, Rpl39, Rpl41, Rpl5, Rpl7a, Rpl7l1, Rpl8, Rpl9, Rplp0, Rplp1, Rpp14, Rpp25l, Rpp30, Rpp38, Rprd1a, Rprd1b, Rprd2, Rprm, Rps13, Rps15, Rps15a, Rps17, Rps18, Rps19,
Rps19bp1, Rps2, Rps20, Rps21, Rps23, Rps23rg1, Rps25, Rps27, Rps3a1, Rps5, Rps6ka2, Rps6ka3, Rps6ka4, Rps6kb1, Rps6kc1, Rps6kl1, Rps7, Rps8, Rps9, Rpsa, Rptor, Rpusd2, Rpusd4, Rrad, Rraga,
Rragb, Rragc, Rragd, Rras2, Rrbp1, Rreb1, Rrm1, Rrm2, Rrm2b, Rrn3, Rrp1, Rrp12, Rrp15, Rrp1b, Rrp7a, Rrp9, Rrs1, Rsad1, Rsad2, Rsbn1, Rsf1, Rsl1, Rsl24d1, Rsph1, Rsph14,
Rsph3b, Rsph9, Rspry1, Rsrc2, Rsu1, Rtca, Rtel1, Rtf2, Rtkn, Rtkn2, Rtl5, Rtl6, Rtl8b, Rtl8c, Rtn2, Rtn3, Rtn4, Rtn4ip1, Rtn4rl2, Rtraf, Rttn, Rubcn, Rufy3, Rufy4, Rundc1,
Rundc3a, Runx1t1, Rusc1, Rusc2, Rusf1, Ruvbl1, Ruvbl2, Rwdd1, Rwdd3, Rwdd4a, Rxra, Rxrg, Rxylt1, Ryr2, Ryr3, S100a16, S100a3, S100a4, S100a8, S100b, S100pbp, S100z, S1pr1, S1pr3, Saal1,
Sack1a, Sack1d, Sack1e, Sack1g, Sack1h, Sacm1l, Sacs, Sae1, Safb, Safb2, Sag, Sall3, Sall4, Samd1, Samd10, Samd12, Samd13, Samd15, Samd4, Samd5, Samd8, Samhd1, Samm50, Samtor, Sanbr,
Sap30, Sap30bp, Sapcd2, Sar1a, Sar1b, Saraf, Sardh, Sarm1, Sarnp, Sars1, Sart1, Sart3, Sat1, Sat2, Satb1, Satb2, Saxo2, Saxo6, Saysd1, Sbds, Sbf1, Sbf2, Sbk1, Sbno1, Sc5d,
Scaf1, Scaf11, Scaf4, Scaf8, Scai, Scamp1, Scamp3, Scamp4, Scamp5, Scap, Scarb1, Scarb2, Sccpdh, Scd2, Scd4, Scel, Scfd1, Scfd2, Scg2, Scg3, Scg5, Scgb1c1, Scgn, Schip1, Sclt1,
Scly, Scmh1, Scml2, Scml4, Scn2a, Scn5a, Scn7a, Scnm1, Scnn1g, Sco1, Sco2, Scoc, Scp2, Scrib, Scrn1, Scrn2, Scrn3, Scrt1, Scrt2, Sct, Sctr, Scube1, Scyl1, Scyl2, Sdc1,
Sdc2, Sdc4, Sdcbp, Sdccag8, Sde2, Sdf2l1, Sdf4, Sdha, Sdhaf2, Sdhaf3, Sdhd, Sdk1, Sdk2, Sec11a, Sec11c, Sec13, Sec14l2, Sec14l5, Sec16a, Sec16b, Sec22a, Sec22c, Sec23a, Sec23b, Sec23ip,
Sec24a, Sec24b, Sec24c, Sec24d, Sec31a, Sec31b, Sec61a1, Sec61a2, Sec61b, Sec61bl, Sec61g, Secisbp2, Sectm1b, Seh1l, Sel1l, Selenbp2, Selenof, Selenoh, Selenoi, Selenok, Selenoo, Selenop, Selenot, Selenov, Selplg,
Sem1, Sema3b, Sema3c, Sema3d, Sema3f, Sema3g, Sema4b, Sema4c, Sema4d, Sema4f, Sema4g, Sema5b, Sema6a, Sema6b, Sema6c, Sema6d, Senp1, Senp3, Senp5, Senp7, Senp8, Sephs1, Sephs2, Septin11, Septin2,
Septin3, Septin6, Septin7, Septin9, Serac1, Serbp1, Sergef, Serhl, Serinc1, Serinc2, Serinc3, Serinc5, Serp1, Serpina3f, Serpina6, Serpinb1a, Serpinb5, Serpinb6a, Serpinb8, Serpine1, Serpine2, Serpinf1, Serping1, Serpinh1, Serpini1,
Sertad1, Sertad2, Sertad3, Sertad4, Sertm1, Sesn1, Sesn2, Set, Setd1a, Setd1b, Setd2, Setd3, Setd5, Setd7, Setmar, Setx, Sez6l, Sez6l2, Sf1, Sf3a1, Sf3a2, Sf3a3, Sf3b2, Sf3b4, Sf3b6,
Sfi1, Sfpq, Sfr1, Sfswap, Sft2d1, Sft2d2, Sftpc, Sfxn1, Sfxn2, Sfxn3, Sfxn4, Sfxn5, Sgca, Sgcz, Sgip1, Sgk1, Sgms1, Sgms2, Sgo1, Sgpl1, Sgsm1, Sgsm2, Sgsm3, Sgta, Sh2b1,
Sh2b2, Sh2b3, Sh2d3c, Sh2d4b, Sh3bgr, Sh3bgrl, Sh3bgrl2, Sh3bgrl3, Sh3bp1, Sh3bp5, Sh3bp5l, Sh3d19, Sh3gl1, Sh3glb1, Sh3glb2, Sh3kbp1, Sh3pxd2a, Sh3rf1, Sh3rf3, Sh3tc1, Sh3yl1, Shank2, Shank3, Sharpin, Shb,
Shbg, Shc1, Shc2, Shc3, Shc4, Shcbp1l, Shd, Shf, Shisa2, Shisa4, Shisa5, Shisa6, Shisa7, Shisal1, Shisal2a, Shld1, Shld2, Shmt1, Shmt2, Shoc2, Shox2, Shprh, Shq1, Shroom2, Shroom3,
Siah2, Siah3, Sidt2, Siglec15, Siglech, Sigmar1, Sik1, Sike1, Sil1, Simc1, Sin3a, Sin3b, Sinhcaf, Sipa1, Sipa1l1, Sipa1l3, Sir2l1, Sirpa, Sirt1, Sirt2, Sirt4, Sirt6, Sirt7, Six2, Six5,
Ska1, Ska2, Ska3, Skap1, Ski, Skic3, Skic8, Skida1, Skil, Skp1, Skp2, Sla, Sla2, Slain1, Slain2, Slbp, Slc10a4, Slc10a4-ps, Slc10a6, Slc11a1, Slc11a2, Slc12a2, Slc12a4, Slc12a6, Slc12a7,
Slc12a8, Slc12a9, Slc13a2, Slc13a4, Slc13a5, Slc14a2, Slc15a2, Slc15a4, Slc15a5, Slc16a1, Slc16a10, Slc16a13, Slc16a14, Slc16a3, Slc16a6, Slc16a7, Slc17a8, Slc18a1, Slc18a2, Slc18a3, Slc19a1, Slc19a2, Slc1a2, Slc1a4, Slc1a5,
Slc20a1, Slc22a12, Slc22a21, Slc22a23, Slc22a5, Slc23a2, Slc23a4, Slc24a2, Slc24a3, Slc25a11, Slc25a12, Slc25a14, Slc25a16, Slc25a17, Slc25a18, Slc25a19, Slc25a20, Slc25a21, Slc25a22, Slc25a23, Slc25a25, Slc25a26, Slc25a27, Slc25a28, Slc25a29,
Slc25a3, Slc25a32, Slc25a33, Slc25a34, Slc25a35, Slc25a36, Slc25a38, Slc25a39, Slc25a4, Slc25a40, Slc25a42, Slc25a45, Slc25a46, Slc25a47, Slc25a5, Slc25a53, Slc26a5, Slc26a6, Slc27a1, Slc27a2, Slc27a3, Slc27a4, Slc29a1, Slc29a2, Slc29a4,
Slc2a1, Slc2a10, Slc2a13, Slc2a3, Slc2a4, Slc2a6, Slc2a9, Slc30a1, Slc30a5, Slc30a9, Slc31a1, Slc31a2, Slc33a1, Slc35a1, Slc35a2, Slc35a3, Slc35a5, Slc35b1, Slc35b2, Slc35b4, Slc35d1, Slc35e1, Slc35e2, Slc35f1, Slc35f2,
Slc35f4, Slc35g1, Slc35g2, Slc35h1, Slc36a1, Slc37a1, Slc37a2, Slc37a3, Slc37a4, Slc38a1, Slc38a10, Slc38a12, Slc38a2, Slc38a3, Slc38a4, Slc38a6, Slc38a9, Slc39a1, Slc39a11, Slc39a12, Slc39a13, Slc39a14, Slc39a3, Slc39a6, Slc39a8,
Slc39a9, Slc3a2, Slc40a1, Slc41a1, Slc41a2, Slc41a3, Slc43a1, Slc43a2, Slc44a1, Slc44a2, Slc45a1, Slc45a3, Slc45a4, Slc46a1, Slc48a1, Slc49a3, Slc49a4, Slc4a1, Slc4a10, Slc4a2, Slc4a3, Slc4a4, Slc4a8, Slc50a1, Slc52a3,
Slc5a10, Slc5a11, Slc5a3, Slc5a6, Slc5a9, Slc60a1, Slc60a2a, Slc61a1, Slc66a1, Slc66a2, Slc66a3, Slc68a1, Slc68a2, Slc6a13, Slc6a19, Slc6a4, Slc6a6, Slc6a9, Slc71a2, Slc72a1, Slc75a1, Slc7a1, Slc7a10, Slc7a2, Slc7a4,
Slc7a5, Slc7a6os, Slc7a7, Slc7a8, Slc8a2, Slc8a3, Slc8b1, Slc9a1, Slc9a5, Slc9a6, Slc9a7, Slc9a8, Slc9a9, Slc9b1, Slc9d1, Slco1a7, Slco2b1, Slco4a1, Slco4c1, Slf1, Slf2, Slfn4, Slfn8, Slfn9, Slit1,
Slit2, Slitrk2, Slitrk5, Slk, Slpi, Sltm, Slu7, Slx1b, Slx4ip, Slx9, Smad1, Smad3, Smad4, Smad5, Smad6, Smad7, Smagp, Smap1, Smap2, Smarca4, Smarca5, Smarcad1, Smarcal1, Smarcb1, Smarcc1,
Smarcc2, Smarcd1, Smarcd2, Smarcd3, Smarce1, Smc1a, Smc2, Smc3, Smc6, Smchd1, Smco4, Smdt1, Smg5, Smg6, Smg7, Smg9, Smim1, Smim10l1, Smim11, Smim12, Smim13, Smim14, Smim18, Smim19, Smim20,
Smim26, Smim30, Smim35, Smim41, Smim5, Smim7, Smim8, Smn1, Smndc1, Smo, Smoc1, Smox, Smpd1, Smpd2, Smpd3, Smpd4, Smpdl3b, Smtn, Smu1, Smug1, Smurf1, Smyd1, Smyd2, Smyd3, Smyd4,
Snai1, Snai2, Snai3, Snap23, Snap29, Snap47, Snap91, Snapc1, Snapc4, Snapin, Snca, Sncb, Snd1, Sned1, Snhg11, Snip1, Snn, Snorc, Snph, Snrk, Snrnp200, Snrnp25, Snrnp27, Snrnp35, Snrnp40,
Snrnp48, Snrpa, Snrpa1, Snrpb, Snrpc, Snrpd1, Snrpd2, Snrpd3, Snrpe, Snrpg, Sntb1, Sntg1, Sntg2, Sntn, Snupn, Snw1, Snx1, Snx10, Snx11, Snx13, Snx15, Snx17, Snx18, Snx19, Snx21,
Snx25, Snx27, Snx29, Snx3, Snx30, Snx32, Snx33, Snx4, Snx5, Snx7, Snx8, Snx9, Soat1, Sobp, Socs1, Socs2, Socs4, Socs5, Socs6, Sod1, Sod2, Sod3, Sorbs2, Sorcs1, Sorcs2,
Sorl1, Sort1, Sos1, Sos2, Sostdc1, Sowaha, Sowahb, Sox12, Sox15, Sox4, Sox6, Sox8, Sox9, Sp1, Sp100, Sp2, Sp3, Sp4, Sp6, Spaca6, Spaca7b, Spaca9, Spag4, Spag5, Spag6,
Spag8, Spag9, Sparc, Sparcl1, Spart, Spast, Spata13, Spata2, Spata24, Spata3, Spata31e2, Spata32, Spata6, Spata6l, Spata7, Spats1, Spats2, Spc24, Spc25, Spcs1, Spcs2, Spdye4b, Specc1, Spef1, Spef2,
Speg, Spg11, Spg21, Spg7, Sphk1, Spice1, Spin1, Spin4, Spindoc, Spink10, Spink4, Spint2, Spire2, Spmap2l, Spmip7, Spns1, Spns2, Spo11, Spock1, Spock2, Spock3, Spon1, Spout1, Spp1, Sppl3,
Spr, Spred1, Spred2, Spred3, Spring1, Sprn, Sprtn, Spry1, Spry2, Spry4, Spryd4, Spryd7, Spsb2, Spsb3, Spsb4, Spta1, Sptan1, Sptb, Sptbn1, Sptbn4, Sptlc2, Sptssa, Sptssb, Spty2d1, Sqle,
Sqstm1, Sra1, Srcap, Srcin1, Srd5a1, Srd5a3, Srebf1, Srebf2, Srek1ip1, Srf, Srfbp1, Srgap2, Srgap3, Sri, Srl, Srm, Srms, Srp14, Srp68, Srp9, Srpk1, Srpk2, Srpk3, Srpra, Srprb,
Srr, Srrm1, Srrm2, Srrm3, Srrm4, Srrt, Srsf1, Srsf10, Srsf11, Srsf2, Srsf3, Srsf4, Srsf5, Srsf6, Srxn1, Ss18l1, Ss18l2, Ssb, Ssbp1, Ssbp2, Ssbp3, Ssbp4, Ssc4d, Ssc5d, Ssh2,
Ssmem1, Ssna1, Sspn, Sspo, Ssr1, Ssr4, Sstr2, Ssu2, Ssu72, Ssx2ip, St13, St18, St3gal2, St3gal3, St3gal5, St3gal6, St6gal1, St6gal2, St6galnac2, St6galnac3, St6galnac4, St6galnac6, St7, St7l, St8sia1,
St8sia2, St8sia3, St8sia4, St8sia5, Stac2, Stag1, Stag2, Stag3, Stam, Stam2, Stambp, Stambpl1, Stap1, Stard13, Stard3nl, Stard5, Stard6, Stard7, Stard8, Stard9, Stat3, Stat5a, Stat5b, Stau1, Stc1,
Stc2, Steap3, Steap4, Stil, Stim2, Sting1, Stip1, Stk10, Stk11, Stk11ip, Stk16, Stk25, Stk32a, Stk32c, Stk33, Stk35, Stk36, Stk38, Stk39, Stk4, Stk40, Stkld1, Stmn1, Stmn2, Stmn4,
Stn1, Stom, Stoml1, Stoml2, Ston1, Ston2, Stox1, Stox2, Stpg1, Stra6, Stra8, Strada, Stradb, Strap, Strbp, Strip1, Strip2, Strit1, Strn3, Strn4, Stt3a, Stub1, Stum, Stx11, Stx12,
Stx16, Stx17, Stx18, Stx1a, Stx2, Stx4a, Stx5a, Stx6, Stx7, Stx8, Stxbp1, Stxbp2, Stxbp3, Stxbp5, Stxbp6, Styk1, Styx, Styxl2, Sub1, Sucla2, Suclg1, Suco, Suds3, Sufu, Sugct,
Sugp1, Sugp2, Sugt1, Sulf1, Sulf2, Sult2b1, Sult5a1, Sult6b1, Sumf1, Sumf2, Sumo2, Sumo3, Sun1, Suox, Supt16, Supt3, Supt4a, Supt5, Supt6, Surf1, Surf2, Surf4, Surf6, Susd4, Susd6,
Suv39h2, Suz12, Sv2a, Sv2b, Svil, Svop, Swap70, Swi5, Swt1, Syap1, Syce1, Sycp2, Syde2, Syk, Sympk, Syn2, Syn3, Sync, Syncrip, Syne1, Syne2, Syne3, Syne4, Syngap1, Syngr1,
Syngr4, Synj1, Synj2, Synj2bp, Synm, Synpo, Synpo2, Synpo2l, Synpr, Synrg, Sypl1, Sys1, Syt1, Syt11, Syt13, Syt14, Syt3, Syt4, Syt5, Syt6, Syt7, Sytl1, Syvn1, Szrd1, Szt2,
T, Tab1, Tab2, Tac4, Tacc3, Taco1, Tacr1, Tada2b, Tada3, Taf1, Taf10, Taf11, Taf12, Taf13, Taf15, Taf1b, Taf1c, Taf1d, Taf3, Taf4, Taf4b, Taf5, Taf5l, Taf6, Taf6l,
Taf7, Taf9, Tafa2, Tafa3, Tagln3, Taldo1, Tamm41, Tanc1, Tanc2, Tango2, Tank, Taok1, Taok2, Taok3, Tapbp, Tapt1, Tarbp2, Tardbp, Tars1, Tars2, Tas1r1, Tasor2, Tasp1, Tatdn2, Tax1bp3,
Taz, Tbc1d1, Tbc1d10a, Tbc1d10b, Tbc1d10c, Tbc1d12, Tbc1d13, Tbc1d14, Tbc1d15, Tbc1d16, Tbc1d17, Tbc1d19, Tbc1d2, Tbc1d20, Tbc1d22a, Tbc1d22b, Tbc1d23, Tbc1d24, Tbc1d25, Tbc1d2b, Tbc1d31, Tbc1d32, Tbc1d4, Tbc1d5, Tbc1d7,
Tbc1d8, Tbc1d9b, Tbcb, Tbcc, Tbccd1, Tbcd, Tbce, Tbck, Tbk1, Tbkbp1, Tbl1xr1, Tbl2, Tbl3, Tbp, Tbpl1, Tbrg1, Tbrg4, Tbx19, Tbx20, Tbx21, Tbx3, Tbx4, Tbx6, Tbxas1, Tc2n,
Tcaf1, Tcaf2, Tcaf3, Tcaim, Tcea1, Tcea2, Tceal8, Tceal9, Tceanc, Tceanc2, Tcerg1, Tcf12, Tcf24, Tcf25, Tcf3, Tcf4, Tcf7, Tcf7l2, Tchp, Tcirg1, Tcn2, Tcof1, Tcp1, Tcp11, Tcp11l2,
Tcta, Tcte2, Tctn3, Tdp1, Tdp2, Tdrd5, Tdrd7, Tdrd9, Tdrkh, Tead2, Tec, Tecpr1, Tecr, Tedc1, Tedc2, Tef, Tekt2, Telo2, Tenm2, Tenm3, Tenm4, Tent2, Tent4a, Tent4b, Tent5a,
Tent5b, Tent5c, Tent5d, Tepsin, Terb1, Terf1, Tert, Tesk1, Tesk2, Tet2, Tet3, Tex10, Tex14, Tex2, Tex261, Tex264, Tex29, Tex30, Tex52, Tex9, Tfap2c, Tfap2e, Tfap4, Tfb1m, Tfb2m,
Tfcp2, Tfcp2l1, Tfdp1, Tfdp2, Tfe3, Tfeb, Tfg, Tfpi, Tfpt, Tfrc, Tgfa, Tgfb3, Tgfbi, Tgfbr1, Tgfbr2, Tgfbrap1, Tgif1, Tgif2, Tgm2, Tgm5, Tgoln1, Tgs1, Tha1, Thap1, Thap12,
Thap4, Thap7, Thbs1, Thbs3, Them4, Them5, Them6, Thg1l, Thoc1, Thoc3, Thoc6, Thop1, Thra, Thrap3, Thrb, Thsd1, Thsd4, Thsd7a, Thsd7b, Thtpa, Thumpd1, Thumpd2, Thumpd3, Thy1, Tia1,
Tial1, Tiam1, Ticam2, Ticrr, Tigar, Tigd3, Tigd5, Timcc, Timm10, Timm10b, Timm13, Timm17a, Timm17b, Timm21, Timm22, Timm23, Timm29, Timm44, Timm50, Timm8b, Timm9, Timmdc1, Timp2, Timp3, Timp4,
Tinagl1, Tinf2, Tiparp, Tipin, Tiprl, Tirap, Tjp1, Tjp2, Tkt, Tlcd1, Tlcd2, Tlcd3a, Tlcd4, Tlcd5, Tle1, Tle2, Tle3, Tle4, Tle5, Tle6, Tlk1, Tlk2, Tln1, Tlnrd1, Tlr4,
Tm2d1, Tm2d2, Tm2d3, Tm4sf1, Tm6sf1, Tm7sf2, Tm9sf1, Tm9sf2, Tm9sf4, Tm9sf5, Tma16, Tma7, Tmbim1, Tmbim4, Tmbim6, Tmc4, Tmc6, Tmc8, Tmcc1, Tmcc2, Tmcc3, Tmco1, Tmed1, Tmed10, Tmed2,
Tmed3, Tmed4, Tmed5, Tmed7, Tmed8, Tmed9, Tmeff1, Tmeff2, Tmem101, Tmem106b, Tmem106c, Tmem107, Tmem108, Tmem109, Tmem11, Tmem115, Tmem116, Tmem117, Tmem119, Tmem120b, Tmem121b, Tmem123, Tmem126a, Tmem126b, Tmem127,
Tmem129, Tmem130, Tmem131, Tmem131l, Tmem132a, Tmem132b, Tmem135, Tmem138, Tmem143, Tmem147, Tmem14c, Tmem151a, Tmem151b, Tmem154, Tmem161a, Tmem163, Tmem165, Tmem167, Tmem167b, Tmem168, Tmem170, Tmem170b, Tmem175, Tmem176a, Tmem176b,
Tmem177, Tmem178, Tmem178b, Tmem179b, Tmem18, Tmem182, Tmem183a, Tmem184a, Tmem184c, Tmem185a, Tmem19, Tmem191, Tmem192, Tmem198, Tmem203, Tmem204, Tmem205, Tmem208, Tmem209, Tmem214, Tmem215, Tmem216, Tmem217, Tmem218, Tmem219,
Tmem222, Tmem223, Tmem229a, Tmem229b, Tmem231, Tmem232, Tmem234, Tmem237, Tmem238, Tmem240, Tmem242, Tmem243, Tmem25, Tmem256, Tmem258, Tmem260, Tmem266, Tmem270, Tmem271rt, Tmem38a, Tmem39a, Tmem39b, Tmem41b, Tmem43, Tmem45a,
Tmem47, Tmem50a, Tmem50b, Tmem51, Tmem59, Tmem60, Tmem62, Tmem63a, Tmem63b, Tmem63c, Tmem64, Tmem67, Tmem68, Tmem70, Tmem79, Tmem80, Tmem82, Tmem86a, Tmem87a, Tmem87b, Tmem89, Tmem8b, Tmem9, Tmem94, Tmem97,
Tmem98, Tmem9b, Tmf1, Tmie, Tmod2, Tmod3, Tmod4, Tmpo, Tmppe, Tmprss11a, Tmprss4, Tmprss7, Tmsb4x, Tmtc1, Tmtc2, Tmtc3, Tmtc4, Tmub1, Tmub2, Tmx1, Tmx3, Tnc, Tnfaip1, Tnfaip2, Tnfaip3,
Tnfaip6, Tnfaip8, Tnfaip8l1, Tnfaip8l2, Tnfrsf11a, Tnfrsf11b, Tnfrsf12a, Tnfrsf13c, Tnfrsf18, Tnfrsf1b, Tnfrsf21, Tnfrsf22, Tnfrsf23, Tnfrsf9, Tnfsf12, Tnfsf13, Tnfsf14, Tnfsf18, Tnfsf8, Tnik, Tnip1, Tnip2, Tnk2, Tnks, Tnks2,
Tnni1, Tnnt1, Tnnt2, Tnpo1, Tnpo2, Tnr, Tnrc18, Tnrc6b, Tnrc6c, Tns1, Tns2, Tns3, Tob1, Tob2, Toe1, Togaram1, Togaram2, Tollip, Tom1, Tom1l1, Tom1l2, Tomm20, Tomm22, Tomm40, Tomm40l,
Tomm5, Tomm7, Tomm70a, Top1mt, Top3b, Top6bl, Topors, Tor1a, Tor1aip1, Tor1aip2, Tor1b, Tor2a, Tox, Tox4, Tpbg, Tpcn1, Tpcn2, Tpd52, Tpd52l1, Tpd52l2, Tpgs2, Tph2, Tpi1, Tpk1, Tpm1,
Tpm2, Tpm4, Tpmt, Tpp1, Tpp2, Tppp, Tppp3, Tpr, Tpra1, Tprg1l, Tprkb, Tprn, Tpst1, Tpst2, Tpt1, Tpx2, Tra2a, Tra2b, Trabd, Traf2, Traf3, Traf3ip2, Traf3ip3, Traf5, Traf7,
Trafd1, Traip, Trak1, Trak2, Tram1, Tram1l1, Tram2, Trap1, Trappc1, Trappc10, Trappc11, Trappc12, Trappc13, Trappc2b, Trappc2l, Trappc3, Trappc3l, Trappc4, Trappc8, Trav12-1, Trav13n-4, Trav21-dv12, Trav3-1, Trav3-3, Trav3-4,
Trav9-2, Trex1, Trf, Trgv7, Trhde, Trhr, Triap1, Trib1, Trib2, Trib3, Tril, Trim11, Trim12c, Trim16, Trim17, Trim2, Trim21, Trim23, Trim24, Trim25, Trim26, Trim27, Trim28, Trim32, Trim35,
Trim36, Trim37, Trim39, Trim41, Trim44, Trim46, Trim47, Trim50, Trim59, Trim62, Trim66, Trim67, Trim7, Trim71, Trim8, Trim9, Trio, Triobp, Trip10, Trip12, Trip13, Trip4, Trip6, Triqk, Trir,
Trit1, Trmt10a, Trmt10b, Trmt112, Trmt13, Trmt1l, Trmt2a, Trmt44, Trmt5, Trmt61a, Trmt9b, Trmu, Trnau1ap, Trnp1, Trnt1, Troap, Trp53, Trp53bp1, Trp53bp2, Trp53i11, Trp53i13, Trp53inp1, Trp53inp2, Trp53rka, Trp53rkb,
Trpa1, Trpc3, Trpc4ap, Trpm2, Trpm3, Trpm4, Trpm5, Trpm7, Trpm8, Trps1, Trpt1, Trpv2, Trrap, Trub1, Trub2, Tsacc, Tsc1, Tsc2, Tsc22d1, Tsc22d2, Tsc22d3, Tsc22d4, Tsen2, Tsen34, Tsen54,
Tsfm, Tsg101, Tsga10, Tsga10ip, Tshr, Tsku, Tsnax, Tsnaxip1, Tspan1, Tspan11, Tspan12, Tspan13, Tspan14, Tspan15, Tspan17, Tspan18, Tspan2, Tspan3, Tspan31, Tspan33, Tspan4, Tspan9, Tspoap1, Tspyl1, Tspyl4,
Tsr1, Tsr3, Tssk3, Tssk6, Tst, Tstd1, Tstd2, Ttbk2, Ttc1, Ttc13, Ttc14, Ttc19, Ttc21a, Ttc22, Ttc23, Ttc24, Ttc27, Ttc28, Ttc29, Ttc3, Ttc32, Ttc33, Ttc34, Ttc38, Ttc39a,
Ttc39b, Ttc39c, Ttc39d, Ttc4, Ttc41, Ttc5, Ttc7, Ttc8, Ttc9, Ttc9b, Ttf1, Tti1, Ttk, Ttl, Ttll10, Ttll11, Ttll13, Ttll3, Ttll4, Ttll5, Ttll6, Ttll7, Ttn, Ttpal, Ttyh1,
Ttyh2, Ttyh3, Tuba1a, Tuba1b, Tuba1c, Tuba4a, Tuba8, Tubb2a, Tubb2b, Tubb4a, Tubb4b, Tubb5, Tubb6, Tubd1, Tube1, Tubg1, Tubg2, Tubgcp2, Tubgcp3, Tubgcp4, Tubgcp5, Tubgcp6, Tufm, Tulp3, Tulp4,
Tunar, Tusc1, Tusc2, Tut1, Tut4, Tvp23b, Twnk, Twsg1, Txlna, Txlnb, Txlng, Txn1, Txn2, Txndc11, Txndc12, Txndc16, Txndc2, Txndc8, Txndc9, Txnip, Txnl1, Txnl4a, Txnl4b, Txnrd1, Txnrd3,
Tyms, Tyro3, Tyw1, Tyw2, Tyw3, Tzmp1, U2af1, U2af1l4, U2surp, Uaca, Uap1, Uap1l1, Uba2, Uba3, Uba5, Uba52, Uba6, Uba7, Ubac2, Ubald1, Ubald2, Ubap1, Ubap2, Ubap2l, Ubb,
Ubc, Ube2b, Ube2c, Ube2d1, Ube2d2a, Ube2d3, Ube2e1, Ube2e2, Ube2f, Ube2fb, Ube2g1, Ube2g2, Ube2h, Ube2i, Ube2j1, Ube2j2, Ube2k, Ube2l3, Ube2l6, Ube2m, Ube2n, Ube2q1, Ube2ql1, Ube2s, Ube2t,
Ube2v1, Ube2v2, Ube2w, Ube2z, Ube3a, Ube3c, Ube3d, Ube4b, Ubfd1, Ubiad1, Ubl3, Ubl5, Ubl7, Ublcp1, Ubn1, Ubn2, Ubox5, Ubp1, Ubqln1, Ubqln2, Ubqln4, Ubr1, Ubr3, Ubr4, Ubr5,
Ubtd1, Ubxn1, Ubxn10, Ubxn11, Ubxn2a, Ubxn2b, Ubxn6, Ubxn7, Uchl1, Uchl3, Uchl5, Uck2, Uckl1, Ucma, Ucp2, Uevld, Ufd1, Ufl1, Ufsp1, Ufsp2, Ugdh, Uggt1, Uggt2, Ugp2, Ugt1a6a,
Ugt8a, Uhrf1, Ulbp1, Ulbp3, Ulk1, Ulk2, Ulk4, Umad1, Unc119, Unc13a, Unc13b, Unc13c, Unc45a, Unc45b, Unc50, Unc5a, Unc5c, Unc79, Unc80, Unc93b1, Ung, Unkl, Uox, Upf1, Upf3a,
Upf3b, Upk3a, Upk3bl, Upp1, Upp2, Uqcc1, Uqcc2, Uqcc3, Uqcc4, Uqcc5, Uqcc6, Uqcr10, Uqcrb, Uqcrc1, Uqcrc2, Uqcrfs1, Uqcrh, Uqcrq, Urb1, Urb2, Urgcp, Urm1, Uroc1, Urod, Uros,
Usb1, Use1, Usf1, Usf2, Usf3, Ush1g, Ushbp1, Uso1, Usp1, Usp10, Usp11, Usp12, Usp13, Usp15, Usp16, Usp18, Usp19, Usp2, Usp20, Usp21, Usp22, Usp27x, Usp28, Usp29, Usp3,
Usp30, Usp31, Usp32, Usp33, Usp34, Usp35, Usp36, Usp37, Usp38, Usp4, Usp42, Usp43, Usp45, Usp46, Usp47, Usp48, Usp49, Usp5, Usp51, Usp53, Usp54, Usp6nl, Usp8, Usp9x, Uspl1,
Utp11, Utp14a, Utp14b, Utp15, Utp18, Utp20, Utp23, Utp25, Utp3, Utp6, Uvrag, Uvssa, Uxs1, Vac14, Vamp1, Vamp2, Vamp4, Vangl1, Vangl2, Vapa, Vapb, Vasp, Vat1, Vat1l, Vav2,
Vav3, Vcan, Vcf2, Vcl, Vcp, Vcpip1, Vcpkmt, Vdac1, Vdac2, Vdac3, Vegfa, Vegfb, Veph1, Vezf1, Vezt, Vgf, Vgll3, Vgll4, Vhl, Vil1, Vip, Vipas39, Vipr1, Virma, Vit,
Vkorc1, Vkorc1l1, Vldlr, Vma12, Vma21, Vma22, Vmac, Vmn1r4, Vmn1r77, Vmp1, Vopp1, Vpreb1a, Vps13a, Vps13b, Vps13c, Vps13d, Vps16, Vps18, Vps26a, Vps26b, Vps28, Vps29, Vps33a, Vps33b, Vps35,
Vps35l, Vps36, Vps37a, Vps37b, Vps37c, Vps39, Vps41, Vps45, Vps4a, Vps4b, Vps50, Vps51, Vps52, Vps53, Vps72, Vps8, Vrk1, Vrk2, Vrk3, Vsig10, Vsir, Vstm2a, Vstm2b, Vstm5, Vta1,
Vti1a, Vti1b, Vwa1, Vwa2, Vwa3a, Vwa3b, Vwa5a, Vwa5b1, Vwa5b2, Vwa8, Vwc2, Vwc2l, Vwf, Wac, Wapl, Wars1, Wars2, Wasf2, Washc1, Washc2, Washc3, Washc4, Washc5, Wasl, Wbp1,
Wbp11, Wbp1l, Wbp2, Wbp4, Wdfy1, Wdfy2, Wdfy3, Wdhd1, Wdpcp, Wdr1, Wdr11, Wdr12, Wdr17, Wdr18, Wdr19, Wdr24, Wdr25, Wdr26, Wdr3, Wdr31, Wdr33, Wdr35, Wdr36, Wdr37, Wdr38,
Wdr4, Wdr41, Wdr43, Wdr44, Wdr45b, Wdr47, Wdr48, Wdr49, Wdr5, Wdr53, Wdr54, Wdr55, Wdr59, Wdr5b, Wdr6, Wdr62, Wdr64, Wdr7, Wdr73, Wdr75, Wdr76, Wdr77, Wdr81, Wdr82, Wdr83,
Wdr86, Wdr89, Wdr90, Wdr91, Wdr93, Wdr95, Wdsub1, Wdtc1, Wee1, Wfdc3, Wfikkn1, Wfikkn2, Wfs1, Whamm, Whrn, Wif1, Wipf1, Wipf2, Wipf3, Wipi1, Wipi2, Wiz, Wnk1, Wnk2, Wnk4,
Wnt11, Wnt4, Wnt5a, Wnt5b, Wnt7a, Wnt7b, Wnt8a, Wnt9a, Wrap53, Wrap73, Wrn, Wrnip1, Wsb1, Wscd1, Wscd2, Wtap, Wtip, Wwc1, Wwc2, Wwox, Wwp1, Wwp2, Wwtr1, Xab2, Xbp1,
Xkr4, Xkr6, Xkr7, Xndc1, Xntrpc, Xpa, Xpc, Xpnpep1, Xpnpep3, Xpo1, Xpo4, Xpo5, Xpo6, Xpo7, Xpot, Xpr1, Xrcc1, Xrcc2, Xrcc3, Xrcc4, Xrcc5, Xrcc6, Xrn1, Xrra1, Xtbd1,
Xxylt1, Xylt1, Xylt2, Yaf2, Yap1, Yars1, Yars2, Ybx2, Ydjc, Yeats4, Yes1, Yif1a, Yif1b, Yipf1, Yipf2, Yipf3, Yipf4, Yipf5, Yipf6, Yjefn3, Yju2, Yju2b, Ykt6, Yme1l1, Yod1,
Ypel1, Ypel2, Ypel3, Ypel4, Ypel5, Yrdc, Ythdc1, Ythdf1, Ythdf2, Ythdf3, Ywhab, Ywhae, Ywhag, Ywhah, Ywhaq, Ywhaz, Zar1, Zbbx, Zbed3, Zbed4, Zbed6, Zbtb1, Zbtb10, Zbtb11, Zbtb12,
Zbtb14, Zbtb16, Zbtb18, Zbtb2, Zbtb20, Zbtb24, Zbtb25, Zbtb26, Zbtb3, Zbtb33, Zbtb35, Zbtb37, Zbtb38, Zbtb40, Zbtb41, Zbtb43, Zbtb44, Zbtb47, Zbtb48, Zbtb49, Zbtb5, Zbtb6, Zbtb7a, Zbtb7b, Zbtb7c,
Zbtb8os, Zc2hc1a, Zc3h10, Zc3h11a, Zc3h12a, Zc3h12b, Zc3h12c, Zc3h14, Zc3h15, Zc3h18, Zc3h3, Zc3h4, Zc3h6, Zc3h7a, Zc3h8, Zc3hav1l, Zc3hc1, Zcchc10, Zcchc12, Zcchc17, Zcchc18, Zcchc3, Zcchc4, Zcchc7, Zcchc8,
Zcchc9, Zcrb1, Zcwpw1, Zdhhc12, Zdhhc13, Zdhhc14, Zdhhc16, Zdhhc17, Zdhhc18, Zdhhc20, Zdhhc21, Zdhhc24, Zdhhc3, Zdhhc5, Zdhhc6, Zdhhc8, Zdhhc9, Zeb1, Zeb2, Zer1, Zfand1, Zfand2a, Zfand2b, Zfand3, Zfand5,
Zfas1, Zfat, Zfc3h1, Zfhx2, Zfhx4, Zfp1, Zfp101, Zfp106, Zfp109, Zfp110, Zfp111, Zfp112, Zfp113, Zfp119a, Zfp119b, Zfp12, Zfp120, Zfp13, Zfp141, Zfp142, Zfp146, Zfp148, Zfp157, Zfp160, Zfp169,
Zfp174, Zfp180, Zfp184, Zfp189, Zfp2, Zfp202, Zfp207, Zfp212, Zfp213, Zfp217, Zfp219, Zfp235, Zfp236, Zfp24, Zfp248, Zfp251, Zfp26, Zfp260, Zfp263, Zfp266, Zfp267, Zfp27, Zfp275, Zfp276, Zfp277,
Zfp28, Zfp280b, Zfp280c, Zfp280d, Zfp281, Zfp282, Zfp286, Zfp292, Zfp30, Zfp318, Zfp319, Zfp322a, Zfp324, Zfp329, Zfp334, Zfp341, Zfp346, Zfp35, Zfp354a, Zfp354b, Zfp362, Zfp365, Zfp367, Zfp369, Zfp36l2,
Zfp37, Zfp382, Zfp384, Zfp385b, Zfp395, Zfp397, Zfp398, Zfp40, Zfp408, Zfp41, Zfp410, Zfp420, Zfp422, Zfp423, Zfp428, Zfp438, Zfp446, Zfp451, Zfp454, Zfp457, Zfp46, Zfp462, Zfp467, Zfp473, Zfp507,
Zfp51, Zfp512, Zfp513, Zfp518a, Zfp521, Zfp532, Zfp536, Zfp54, Zfp551, Zfp553, Zfp563, Zfp566, Zfp568, Zfp574, Zfp575, Zfp580, Zfp592, Zfp593, Zfp597, Zfp598, Zfp60, Zfp605, Zfp607b, Zfp608, Zfp609,
Zfp61, Zfp612, Zfp619, Zfp62, Zfp622, Zfp623, Zfp637, Zfp638, Zfp639, Zfp64, Zfp644, Zfp646, Zfp65, Zfp652, Zfp653, Zfp655, Zfp661, Zfp663, Zfp664, Zfp667, Zfp668, Zfp672, Zfp68, Zfp687, Zfp688,
Zfp689, Zfp69, Zfp692, Zfp696, Zfp697, Zfp7, Zfp703, Zfp704, Zfp707, Zfp708, Zfp710, Zfp715, Zfp719, Zfp729a, Zfp738, Zfp740, Zfp746, Zfp748, Zfp750, Zfp758, Zfp759, Zfp768, Zfp771, Zfp773, Zfp777,
Zfp786, Zfp787, Zfp788, Zfp790, Zfp791, Zfp799, Zfp800, Zfp804a, Zfp81, Zfp810, Zfp82, Zfp825, Zfp830, Zfp84, Zfp846, Zfp850, Zfp866, Zfp868, Zfp87, Zfp871, Zfp879, Zfp882, Zfp9, Zfp90, Zfp938,
Zfp94, Zfp944, Zfp945, Zfp948, Zfp949, Zfp950, Zfp952, Zfp953, Zfp954, Zfp956, Zfp957, Zfp958, Zfp960, Zfp961, Zfp963, Zfp975, Zfp994, Zfp995, Zfpl1, Zfpm1, Zfpm2, Zfr, Zfyve16, Zfyve19, Zfyve26,
Zfyve27, Zfyve28, Zgpat, Zgrf1, Zhx1, Zhx2, Zhx3, Zic3, Zik1, Zim1, Zkscan14, Zkscan16, Zkscan17, Zkscan2, Zkscan3, Zkscan4, Zkscan5, Zkscan8, Zmat1, Zmat2, Zmat3, Zmat4, Zmat5, Zmiz1, Zmiz2,
Zmym3, Zmym4, Zmym6, Zmynd10, Zmynd11, Zmynd12, Zmynd19, Zmynd8, Znfx1, Zng1, Znhit1, Znhit2, Znhit3, Znhit6, Znrd2, Znrf1, Znrf2, Znrf3, Zp1, Zpbp2, Zranb1, Zranb2, Zranb3, Zrsr2, Zscan10,
Zscan12, Zscan2, Zscan20, Zscan21, Zscan22, Zscan25, Zscan29, Zswim2, Zswim4, Zswim5, Zswim6, Zswim7, Zswim8, Zup1, Zw10, Zwilch, Zwint, Zxdc, Zyx, Zzz3
